GO term: NuRD complex
Species: Sus scrofa
Database: Gene Ontology annotations
Description: An approximately 2 MDa multi-subunit complex that exhibits ATP-dependent chromatin remodeling activity in addition to histone deacetylase (HDAC) activity, and has been shown to establish transcriptional repression of a number of target genes in vertebrates, invertebrates and fungi. Amongst its subunits, the NuRD complex contains histone deacetylases, histone binding proteins and Mi-2-like proteins.
Identifier: GO:0016581
Synonyms: NRD complex; nucleosome remodeling and histone deacetylation complex
Parent terms: is a histone deacetylase complex; is a transcription regulator complex; is a CHD-type complex
Aspect: cellular component
Evidence codes: IBA biological aspect of ancestor; IEA electronic annotation

Genes annotated directly (3):
- GATAD2B (GATA zinc finger domain containing 2B): part of, IBA
- HDAC1 (histone deacetylase 1): part of, IBA
- RBBP4 (RB binding protein 4, chromatin remodeling factor): part of, IBA

Genes annotated directly: part of, IBA; IEA (9):
CHD3, MTA1, MTA3, MBD3, GATAD2A, RBBP7, CHD5, MTA2, HDAC2

Genes annotated directly: part of, IEA (4):
- CHD4 (chromodomain helicase DNA binding protein 4)
- MBD2 (methyl-CpG binding domain protein 2)
- CDK2AP1 (cyclin dependent kinase 2 associated protein 1)
- CDK2AP2 (cyclin dependent kinase 2 associated protein 2)
